Organism: Homo sapiens
Source: ChEA3 tissue library, skin
Content: genes co-expressed with the factor in samples of this tissue

Co-expressed genes (300):
CTA-246H3.8, AC115283.1, RP4-591B8.2, B3GALT4, RP4-725G10.4, SLC31A1P1, TOMM20P4, CRTAP, GYPC, CRYL1, VAT1, DNAJC8P1, RPL23AP93, LRRN4CL, PHB1P5, GLMP, ALX1, CTSF, USP9YP14, DPP7, PCDHGC3, CYP2U1, NHLRC4, CD81, AKR1C1,
MINAR1, SQSTM1, TPP1, VEGFB, RP11-289I10.2, PELI3, HACL2, NAGLU, RAB3IL1, CTSA, EMP3, TNFSF12, ART5, GRINA, PLEKHO2, SRPX, CD63, GRN, FNDC10, TYR, TSPAN4, MLANA, TBX2, HEXB, PHB1P6,
KCNMB3P1, FCGRT, ST3GAL4, CTSB, BRI3, AC092664.1, SPON2, RRAGD, SLC35B2, FABP3, RXRG, DCT, EPHX1, PIR, HSPB6, MMP14, PLOD3, LRP3, CYP27A1, CTSL, AMDHD2, MMP17, CLIP3, ROPN1B, IL17D,
PLBD2, CHCHD6, METTL9, SLC24A5, CAPN3, CORO2B, FGFBP2, RP11-713H12.1, APBB1, CMTM5, RP4-730K3.3, FBXO7, GJB1, KLHL22, RPP25, PNMA6A, WDR81, CELF6, CTSZ, GPNMB, GAPDHS, NBL1, SNX8, HEXA, S100B,
PEPD, SHISA4, TMEM204, LGALS3, MVP, SHROOM2P1, PGAP6, CCDC197, RAB32, FTH1, ATP8B2, RP4-798A17.5, GHDC, AKR7A2, PKN1, KCNK15, MC1R, CTSK, AC092642.1, HS1BP3, RP11-136I13.2, SMPD1, ATXN7L2, SNCA, CLCN7,
CLEC11A, PBXIP1, SNX9, CPQ, ARPC1B, BACE2, RPL23AP51, CABLES1, TTYH2, ZNF454, CYGB, NUCB1, PAX3, PLA2G1B, TNFRSF14, SCARB2, LZTS1, PCDHGA12, ASAH1, MTND1P9, FAM149A, CCDC106, BCHE, PLP1, ETV5,
GNS, IFT140, QPCT, TMEM240, CORO1B, PSAP, GPR143, CDIPT, ISCU, DNASE2, GYG1P2, STXBP1, SERP2, LZTS2, SLC4A2, ZNF358, MAGED2, VIM, HNMT, ADAM23, CD276, CD99L2, PNMA8B, IGSF11, OSR1,
SLC6A15, SOX10, TSGA10IP, ZCCHC24, MARVELD1, ANXA6, RP11-364P2.2, OS9, CD99, PAMR1, STRADB, HHATL, VPS18, TAMALIN, SECTM1, ABCD1, HPS1, MITF, EVA1B, TRPV2, TSC22D4, RP11-125H8.1, PTTG1IP, RPL21P32, LMNA,
MIMS2, APBA1, CYBA, RHOQ, ARMCX1, MFSD12, HOXA10-HOXA9, LY6E, GPAT4, SEPTIN9, TRIM51, SERPINF1, TNNI3K, PLEKHM2, G6PD, PTPRJ, STAT5A, SELENON, ACP5, EMC10, NT5C1B-RDH14, HSPA12A, DUSP3, IRF4, SCN1B,
UAP1L1, SLC1A4, OFD1P16Y, TMEM121, RASGEF1A, GUSBP6, MGAT4B, MTND2P23, RP5-967N21.7, FAF2P1, SORBS3, RP11-52I18.1, HSD17B14, RP11-347C12.8, MXD4, ACKR4, MLPH, KANK2, SDCBP, ANGPTL2, SFTPC, SNX3, CREBL2, NFATC4, MC4R,
PEBP1, OAF, C10orf105, SNX30, TDRD7, TBC1D16, CLIP2, CLTA, TK2, SSC5D, PEX10, CNIH3, TMEM140, MSC, HMOX1, GPR37, TIMP2, HPCAL1, CTSD, PAM, SDF4, GGT7, ABR, HMG20B, UBXN6,
PLA1A, ZNF106, HSD3B7, MMP2, GBA1, TOR1AIP1, SNX25, RP11-680G24.1, BCL2A1, RP11-467M13.2, FBXW5, MLEC, SLC23A2, SGK1, RP11-433O3.1, SLC45A1, PLXNC1, PIP5K1C, FNDC9, FAM89B, ATP6V1B2, ZBTB47, GPAA1, AKT3, NPC2

Transcription factor: NR0B1 (nuclear receptor subfamily 0 group B member 1)
